Organism: Danio rerio
Source: Alliance of Genome Resources disease annotations
Evidence codes: IEA electronic annotation

Associated genes (2):
- snx10a (sorting nexin 10a): implicated via orthology, IEA based on SNX10 (Hsa), Snx10 (Mmu)
- snx10b (sorting nexin 10b): implicated via orthology, IEA based on SNX10 (Hsa), Snx10 (Mmu)

Disease: autosomal recessive osteopetrosis 8
An osteopetrosis characterized by autosomal recessive inheritance that has material basis in homozygous mutation in the SNX10 gene on chromosome 7p15.
Identifier: DOID:0110940
Synonyms: OPTB8; SNX10-RELATED CONDITION
Parent terms: is a autosomal recessive disease; is a osteopetrosis
